# hsa00053 Ascorbate and aldarate metabolism

Organism: Homo sapiens
Source: miEAA, miRWalk Pathways mature

microRNAs (31):
- hsa-let-7a-5p
- hsa-let-7b-5p
- hsa-let-7f-5p
- hsa-miR-1-3p
- hsa-miR-100-5p
- hsa-miR-1226-3p
- hsa-miR-124-3p
- hsa-miR-125b-5p
- hsa-miR-128-3p
- hsa-miR-130b-5p
- hsa-miR-142-3p
- hsa-miR-155-5p
- hsa-miR-15a-5p
- hsa-miR-16-5p
- hsa-miR-186-5p
- hsa-miR-192-5p
- hsa-miR-193b-3p
- hsa-miR-215-5p
- hsa-miR-24-3p
- hsa-miR-26b-5p
- hsa-miR-27a-3p
- hsa-miR-30a-5p
- hsa-miR-328-3p
- hsa-miR-335-5p
- hsa-miR-34a-5p
- hsa-miR-497-5p
- hsa-miR-615-3p
- hsa-miR-7-5p
- hsa-miR-9-5p
- hsa-miR-92a-3p
- hsa-miR-99b-5p
